# cellular response to tumor necrosis factor

Organism: Homo sapiens
Source: Harmonizome dataset GO Biological Process Annotations 2025
Set type: biological process
Association: gene-biological process associations from curated gene annotations
Measurement: association by literature curation

Any process that results in a change in state or activity of a cell (in terms of movement, secretion, enzyme production, gene expression, etc.) as a result of a tumor necrosis factor stimulus. (Gene Ontology, GO_0071356)

Genes (88):
ACOD1 ACTN4 ADAMTS12 ADAMTS7 AIM2 ANKRD1 ARHGEF2 ASAH1 ATL1 BAG4 BIRC2 BIRC3 BRCA1 CACTIN CARD14 CCL2 CCL3 CCL5 CD58 CHI3L1 CHUK CIB1 COMMD7 CRHBP CRIPTO3
CXCL8 DAB2IP DCSTAMP EIF5AL1 ERBIN FCAR FOXO3 GATA3 GBA1 GBP1 GBP2 GPER1 GSDME HAS2 HMHB1 HYAL2 HYAL3 IKBKB ILK INPP5K JAK2 LIMS1 NFE2L2 NFKBIA NKX3-1
NPNT NR1D1 OCSTAMP PID1 PLVAP PTK2B PYCARD RELA RIPK1 RPS3 RRAGA SFRP1 SIRT1 SMPD4 SPAM1 ST18 STAT1 TANK TMSB4X TNF TNFRSF11A TNFRSF1A TNFRSF1B TNFRSF21 TNFSF11
TNFSF18 TP53 TRADD TRAF1 TRAF3 TXNDC17 YBX3 ZC3H12A ZFAND6 ZFP36 ZFP36L1 ZFP36L2 ZNF268

Link: http://amigo.geneontology.org/amigo/term/GO:0071356
